Organism: Homo sapiens
Source: Enrichr library DSigDB
Set type: genes related to a drug: targets, kinase assay hits, perturbation signatures and literature links
Resource: http://tanlab.ucdenver.edu/DSigDB/DSigDBv1.0/

Genes (64):
EGR1, S1PR1, COQ2, IL1A, CDK4, HSPA1L, HMOX2, COQ7, HSPA2, PTGS2, COQ9, CAT, COQ3, COQ5, COQ8A, CASP8, SOD2, CCND1, MT1H, RPL13A, COQ4, COQ10A, BAX, EHMT2, XRCC5,
GSTM3, PDSS1, HSPA8, MT2A, MAPT, COMT, CDKN1B, HSPA1A, IL18, TDP1, GADD45A, HSPE1, RAD23A, CCNG1, SERPINE1, MDM2, EPHX2, GSR, GDF15, STK33, ALDH1A1, DNAJA1, CCNC, VDR, PDSS2,
TSHR, ALOX15B, HSP90AA1, BCL2L1, NFKBIA, HMOX1, CYP3A4, DDB1, HSPA4, HSF1, CYP1A1, COQ6, HSPA1B, MT1A

Gene set: FCCP CTD 00005590
